# UDP-glucuronate decarboxylase activity

Organism: Xenopus tropicalis
Source: Gene Ontology annotations
Aspect: molecular function
Evidence codes: IBA biological aspect of ancestor; IEA electronic annotation; ISS sequence or structural similarity

Catalysis of the reaction: H+ + UDP-alpha-D-glucuronate = CO2 + UDP-alpha-D-xylose.

Genes annotated directly (1):
- uxs1 (UDP-glucuronate decarboxylase 1): enables, IEA; ISS; IBA

Identifier: GO:0048040
Synonyms: UDP-glucuronic acid decarboxylase activity
Parent terms: is a carboxy-lyase activity
